GO term: calcineurin complex
Species: Saccharomyces cerevisiae S288C
Database: Gene Ontology annotations
Description: A heterodimeric calcium ion and calmodulin dependent protein phosphatase composed of catalytic and regulatory subunits; the regulatory subunit is very similar in sequence to calmodulin.
Identifier: GO:0005955
Synonyms: protein phosphatase type 2B complex
Parent terms: is a protein serine/threonine phosphatase complex; is a intracellular protein-containing complex
Aspect: cellular component
Evidence codes: IBA biological aspect of ancestor; IDA direct assay; IEA electronic annotation; NAS non-traceable author statement

Genes annotated directly (3):
- CMP2 (calcineurin catalytic subunit A): part of, IDA PMID:1321337; NAS PMID:29735720; IBA; IEA
- CNB1 (calcineurin regulatory subunit B): part of, IDA PMID:1321337; NAS PMID:29735720; IBA
- CNA1 (calcineurin catalytic subunit A): part of, IDA PMID:1321337; NAS PMID:29735720; IBA; IEA
